# Masoprocol

Organism: Homo sapiens
Source: Enrichr library IDG Drug Targets 2022
Set type: protein targets of a drug or compound
Resource: https://drugcentral.org/

Genes (15):
- ALOX12 (arachidonate 12-lipoxygenase, 12S type)
- ALOX15 (arachidonate 15-lipoxygenase)
- ALOX15B (arachidonate 15-lipoxygenase type B)
- ALOX5 (arachidonate 5-lipoxygenase)
- AR (androgen receptor)
- CYP19A1 (cytochrome P450 family 19 subfamily A member 1)
- ESR1 (estrogen receptor 1)
- HSD17B1 (hydroxysteroid 17-beta dehydrogenase 1)
- HSD17B2 (hydroxysteroid 17-beta dehydrogenase 2)
- IGF1R (insulin like growth factor 1 receptor)
- LTB4R (leukotriene B4 receptor)
- PTGS1 (prostaglandin-endoperoxide synthase 1)
- PTGS2 (prostaglandin-endoperoxide synthase 2)
- TRPA1 (transient receptor potential cation channel subfamily A member 1)
- TTR (transthyretin)
